very-long-chain (3R)-3-hydroxyacyl-CoA dehydratase activity
Saccharomyces cerevisiae S288C, Gene Ontology annotations

Catalysis of the reaction: a very-long-chain (3R)-3-hydroxyacyl-CoA = H2O + a very-long-chain (2E)-enoyl-CoA. This reaction is the third (dehydration) step of the four-step fatty acid elongation cycle in the endoplasmic reticulum that extends fatty acids of C-16 or longer with an additional 2-C unit.

Identifier: GO:0102158
Synonyms: very-long-chain 3-hydroxyacyl-CoA dehydratase activity
Parent terms: is a (2E)-enoyl-CoA hydratase activity
Aspect: molecular function
Evidence codes: EXP inferred from experiment; IEA electronic annotation

Genes annotated directly (1):
- PHS1 (enoyl-CoA hydratase PHS1): enables, EXP PMID:17719544; EXP PMID:18272525; IEA
